Disease: autosomal recessive distal renal tubular acidosis 3 with or without sensorineural hearing loss
Species: Mus musculus
Database: Alliance of Genome Resources disease annotations
Description: A renal tubular transport disease characterized by the failure of the kidney to produce an appropriately acid urine in the presence of systemic metabolic acidosis or after acid loading, due to failure of hydrogen ion secretion or bicarbonate reabsorption in the distal nephron that has material basis in homozygous mutation in the ATP6N1B gene on chromosome 7q34.
Identifier: DOID:0061166
Synonyms: distal renal tubular acidosis 3, autosomal recessive; DRTA3; RENAL TUBULAR ACIDOSIS, DISTAL, 3, WITH OR WITHOUT SENSORINEURAL HEARING LOSS; RTADR
Parent terms: is a autosomal recessive disease; is a sensorineural hearing loss; is a Distal Renal Tubular Acidosis
Evidence codes: IEA electronic annotation

Associated genes (1):
- Atp6v0a4 (ATPase, H+ transporting, lysosomal V0 subunit A4): implicated via orthology, IEA based on ATP6V0A4 (Hsa)
